EPHB3
Homo sapiens, Harmonizome dataset Pathway Commons Protein-Protein Interactions

EPH receptor B3. Ephrin receptors and their ligands, the ephrins, mediate numerous developmental processes, particularly in the nervous system. Based on their structures and sequence relationships, ephrins are divided into the ephrin-A (EFNA) class, which are anchored to the membrane by a glycosylphosphatidylinositol linkage, and the ephrin-B (EFNB) class, which are transmembrane proteins. The Eph family of receptors are divided into two groups based on the similarity of their extracellular domain sequences and their affinities for binding ephrin-A and ephrin-B ligands. Ephrin receptors make up the largest subgroup of the receptor tyrosine kinase (RTK) family. This gene encodes a receptor for ephrin-B family members. [provided by RefSeq, Mar 2010] (NCBI Entrez Gene Database, 2049)

Link: http://www.ncbi.nlm.nih.gov/gene/2049
Set type: interacting protein
Association: protein-protein associations from low-throughput or high-throughput protein-protein interaction data
Measurement: association by data aggregation

Genes (175):
ABL1, ABL2, AFDN, ALK, APH1A, APH1B, ARHGAP9, ATM, ATR, AURKA, AURKB, BLK, CAMK2A, CAMK2B, CAMK2D, CAMKK2, CDC42, CDK1, CDK12, CDK13, CDK2, CDK3, CDK5, CDK7, CDK9,
CENPF, CRK, CSK, CSNK1A1, CSNK1A1L, CSNK1D, CSNK1E, CSNK1G1, CSNK1G2, CSNK1G3, DGKZ, DVL1, DVL2, DVL3, EFNB1, EFNB2, EFNB3, EIF4B, EPHA1, EPHA2, EPHA5, EPHA7, EPHB1, EPHB2, EPHB4,
FER, FES, FGR, FN3K, FYN, GAK, GBE1, GIT1, GRIN2B, HCK, HRAS, IGF1R, INSL6, INSR, IRF7, IRS4, ITK, ITPR3, JAK1, JAK2, JAK3, KRT18, KRT74, LIMK1, LIMK2,
LMNB1, LNX1, LYN, MAP2K4, MAP2K7, MAP3K1, MAP3K11, MAP3K2, MAP3K5, MAP4K2, MAPK1, MAPK14, MAPK15, MAPK3, MAPK8IP3, MARK1, MELK, MEP1B, MMP2, MMP9, MTIF2, MTOR, MYL12A, MYLK, NCSTN,
NEK9, NFRKB, NLK, NPM1, NRAS, PAK1, PAK2, PAK3, PAK4, PDLIM5, PDX1, PHKG2, PIK3C2A, PIK3C2B, PIK3C3, PIK3CA, PIK3CB, PIK3CD, PIK3CG, PIK3R1, PIK3R2, PIK3R3, PIP4K2A, PIP4K2B, PIP5K1A,
PIP5K1B, PIP5K1C, PKM, PLCB2, PLCG1, PLK1, PPP2R5E, PRKAA1, PRKCG, PRKDC, PSEN2, PSENEN, PTEN, PTK2, PTK2B, PTPRK, RAB35, RAC1, RAD17, RASA1, ROCK1, ROCK2, RPS6KA1, RPS6KA3, RPS6KA4,
RPS6KA6, RYK, SDC2, SGK1, SH3GL3, SLK, SMC6, SOCS1, SOCS5, SRC, STAT3, STK16, TBK1, TEC, TIAM1, TNK1, TRIM28, TYK2, UBASH3A, UBC, ULK3, VAV2, VAV3, WEE1, YES1
